Organism: Homo sapiens
Source: Probes & Drugs

Targets (4):
- CYP2C9 (cytochrome P450 family 2 subfamily C member 9): biochemical pActivity 4.18
- CYP2D6 (cytochrome P450 family 2 subfamily D member 6 (gene/pseudogene)): biochemical pActivity 4.08
- GHSR (growth hormone secretagogue receptor): agonist; biochemical pActivity 7.68; cellular pActivity 8.3; drug target
- CYP3A4 (cytochrome P450 family 3 subfamily A member 4): biochemical pActivity 5.62

Compound: ULIMORELIN
